Organism: Homo sapiens
Source: Harmonizome dataset PFOCR Pathway Figure Associations 2023
Set type: pathway

Genes (10):
BCL10, BTK, FYN, GAB2, GRB2, LYN, PDK1, SNAP23, STIM1, SYK

Set: PMC2856637__F1
Simplified scheme of early FcERI-mediated signaling events (Pathway Figure Optical Character Recognition, )
Study: PMC2856637
Link: https://pfocr.wikipathways.org/figures/PMC2856637__F1.html
